# ZNF552 (zinc finger protein 552)

Organism: Homo sapiens
Source: ChEA3, GTEx co-expression library
Content: the 300 genes whose expression follows the factor's most closely across GTEx samples

Co-expressed genes (300):
GPR160, RPS6KA1, ZNF586, RIPK3, IL10RB, STXBP2, BIK, CCDC125, PRR13, SLC9A8, STX3, H3-3A, MYD88, YIPF1, ZSCAN16, ARL11, GMIP, PRKCD, KCNE3, AP5B1, RAB27A, ZDHHC12, IRAK4, TLR1, FRAT2,
HAUS4, LILRB3, GPR141, RNF149, RASGRP4, DOK3, IL18RAP, SWSAP1, PTPRJ, NCF2, PELATON, TBXAS1, FAM157A, MXD3, HRH2, SIRPB1, FPR2, CTBS, IL17RA, APOBR, MPPE1, ALOX5, ADGRE2, XKR8, STK16,
PIK3CG, C16orf54, TNFRSF10C, CYB561D2, SECTM1, SHKBP1, CSF2RA, FPR1, CCNDBP1, CEACAM4, TREML2, C5AR2, GPSM3, C19orf38, PLBD1, ZDHHC18, PEAK3, FGD3, EVI2B, DHRS13, BIN2, CSF3R, C14orf93, VIM-AS1, FGR,
NMI, RGS19, CPPED1, AQP9, LINC00528, SMAP2, SIRPB2, LPAR2, LYN, GBGT1, CYB5R4, NLRP12, ADGRG3, IMPDH1, ARHGDIB, MCTP2, TALDO1, HCK, ELF4, VSIR, RARA-AS1, SELPLG, TLR5, ICAM3, GRK6,
TLR6, APOBEC3A, MEFV, NAIP, NCF4, SLC22A4, IGSF6, CASP8, LINC01270, LINC00937, SLC12A9, CIDEB, FCGR2A, TLR8, LILRA6, SPI1, XPO6, VAV1, LRRC57, FRAT1, HCG27, CD53, CDC42SE1, LILRA2, ST20,
CDA, TSEN34, MED11, RHOG, IRF2, VASP, WAS, CLEC4A, RAB43, ADAM8, CD300LF, ALOX5AP, LRRC25, PYGL, ATP11B, GAPT, TLR2, PPCDC, LCP1, CLEC4E, TRMO, CASP4, AGTRAP, S1PR4, QTGAL,
H2BC4, MSL3, CXCR1, LIMK2, NLRC4, RIPOR2, FUT7, APBB1IP, SIGLEC9, CARD8-AS1, RGL4, MYO1F, CLN3, LAPTM5, MSRB1, COP1, IFITM2, PIK3CD-AS1, LITAF, SLA, SNX20, TREML3P, RGS18, TNFSF8, SELL,
MANSC1, CYTH4, SIGLEC5, BIN3, TRIM21, COTL1, NFE2, CLIC1, SCYL3, ALPK1, PSD4, OSCAR, PGS1, LAT2, S100Z, NCF1C, B9D2, STK17B, HCLS1, CXCR2, TEPSIN, CANT1, PPP4C, CKLF, CCNJL,
NCF4-AS1, DPEP2, TASL, UNC93B1, PPP1R3D, RAB8A, ARRB2, ZNF230, GMFG, PTAFR, ADGRE3, SIGLEC7, SLC31A2, NCF1B, LINC01271, B3GNT8, TRIM25, ARRDC1, RIT1, RAC2, FCER1G, CEACAM21, KCNE1, CFP, USP15,
CXorf38, FADD, HPSE, TPK1, TIPE2, CATIP-AS1, C1orf162, NSUN3, TYROBP, PYCARD, ARSG, RIN3, UBALD2, NFAM1, P2RY13, PSTPIP1, JAML, SOWAHD, HLA-C, SULT1B1, C3orf86P, SP110, LILRA1, REM2, GCA,
TREM1, THEMIS2, CYBC1, NADK, ALPL, SAMSN1, PIGB, HBB, CLEC4D, TNFSF13B, LILRA5, RNASEL, SLC16A5, CSF2RB, ZNF467, LINC02285, NME8, GALNT4, LINC00243, PIRAT1, FFAR2, RNASET2, DDX60L, TIRAP, GPR132,
DEF6, BST1, ARHGAP25, TMEM71, CR1, SYK, ANXA3, ARMC7, NFE4, ZNF701, OSTF1, GPR65, STX10, ARHGAP30, CEACAM3, LUCAT1, MKNK1-AS1, GLT1D1, NCF1, ZNF394, FLOT2, NSUN7, ERGIC1, AOAH-IT1, NUMB
